# CTD-2314G24.2

Organism: Homo sapiens
Source: miEAA, NPInter mature

microRNAs (1):
hsa-miR-106a-3p
